Organism: Homo sapiens
Source: miEAA, GO Annotations indirect mature

microRNAs (45):
- hsa-miR-532-5p
- hsa-miR-422a
- hsa-miR-335-5p
- hsa-miR-4770
- hsa-miR-562
- hsa-miR-143-3p
- hsa-miR-138-5p
- hsa-miR-4733-3p
- hsa-miR-6165
- hsa-miR-125a-3p
- hsa-miR-4524b-5p
- hsa-miR-7112-3p
- hsa-miR-1255a
- hsa-miR-4323
- hsa-miR-346
- hsa-miR-3161
- hsa-miR-6088
- hsa-miR-3064-5p
- hsa-miR-3682-3p
- hsa-miR-6859-5p
- hsa-miR-1207-5p
- hsa-miR-3125
- hsa-miR-1226-3p
- hsa-miR-6760-3p
- hsa-miR-6776-3p
- hsa-miR-4524a-5p
- hsa-miR-512-5p
- hsa-miR-181a-5p
- hsa-miR-6510-5p
- hsa-miR-1255b-5p
- hsa-miR-6740-3p
- hsa-miR-4712-3p
- hsa-miR-374c-3p
- hsa-miR-498-5p
- hsa-miR-3620-3p
- hsa-miR-4690-5p
- hsa-miR-3665
- hsa-miR-1182
- hsa-miR-1266-5p
- hsa-miR-3916
- hsa-miR-193b-3p
- hsa-miR-197-3p
- hsa-miR-4758-3p
- hsa-miR-374b-3p
- hsa-miR-3605-5p

microRNA set: negative regulation of miRNA processing (GO:1903799)
